GO term: L-methionine:glyoxylate transaminase activity
Species: Danio rerio
Database: Gene Ontology annotations
Description: Catalysis of the reaction: glyoxylate + L-methionine = 4-methylsulfanyl-2-oxobutanoate + glycine.
Identifier: GO:0050094
Synonyms: methionine-glyoxylate transaminase activity
Parent terms: is a L-methionine:oxo-acid transaminase activity
Aspect: molecular function
Evidence codes: IEA electronic annotation

Genes annotated directly (1):
- aadat (aminoadipate aminotransferase): enables, IEA
